Organism: Nakaseomyces glabratus CBS 138
Source: Gene Ontology annotations
Aspect: biological process
Evidence codes: IEA electronic annotation

Genes annotated directly (2):
- CAGL0F05951g: acts upstream of or within, IEA
- CAGL0I00682g: acts upstream of or within, IEA

Further genes annotated to more specific terms (41):
CAGL0B02233g, CAGL0B03619g, CAGL0E00913g, CAGL0E04136g, CAGL0F02805g, CAGL0F03597g, CAGL0F03729g, CAGL0G03883g, CAGL0G06908g, CAGL0G08272g, CAGL0H00220g, CAGL0H06919g, CAGL0H08547g, CAGL0I01298g, CAGL0I01496g, CAGL0I03322g, CAGL0I04598g, CAGL0I08217g, CAGL0J04224g, CAGL0J06006g, CAGL0J10296g, CAGL0K01177g, CAGL0K07700g, CAGL0L00385g, CAGL0L00979g,
CAGL0L02387g, CAGL0L12276g, CAGL0M08030g, CCT8, CPR1, CPR5, CPR6, DYS1, GPI14, HO, HSP60, KEX2, MGE1, PBN1, VMA1, YDJ1

GO term: protein maturation
Any process leading to the attainment of the full functional capacity of a protein.
Identifier: GO:0051604
Parent terms: is a protein metabolic process; part of gene expression
Child terms with annotated genes: protein folding (26); N-terminal protein amino acid acetylation (2); peptide pheromone maturation (2); peptidyl-hypusine biosynthetic process (1); attachment of GPI anchor to protein (1); protein processing (5); CAAX-box protein maturation (1); GPI anchored protein biosynthesis (6)
